PHF1 (PHD finger protein 1)
Homo sapiens, ChEA3 tissue library, breast

Content: genes co-expressed with the factor in samples of this tissue

Co-expressed genes (300):
NISCH ZSCAN18 TNFRSF14 TSPOAP1 NXF1 ZBTB48 TMEM259 CAMTA2 YJU2B APBB3 TYK2 ARRDC2 SNRNP70 CLASRP PCED1A FHIP2B FHIP1B TBC1D17 HDAC7 FAM193B D2HGDH PPP1R12C WDR6 VILL LRCH4
TTLL3 AGAP4 SPPL2B XAB2 CXXC1 MTMR9LP ECHDC2 SHC2 AKAP17A SYMPK USP20 STAT6 RALGDS MIB2 SLC27A1 GABBR1 TUBGCP6 CHKB ARHGEF1 RING1 SGSM2 KAT2A GSDMD SORBS3 ZNF862
MYO15B PLA2G4B IDUA PTOV1 SIX5 TJAP1 DMPK DMAP1 ZNF76 REXO1 NFATC4 P4HTM APBB1 GRAMD1A TCIRG1 MAN2C1 LENG8 TEPSIN PHYHD1 MAPK8IP3 WASH7P RNF166 RP11-949J7.8 ATG4B AGER
ADAMTS10 FBXL12 TNK2 LTBP3 AP1G2 SHFL NEIL1 PPP1R15A WASH3P TSC2 LZTR1 IRF3 SPSB3 ZNF266 ZBTB17 NEURL4 WASHC1 YPEL3 WASH2P CDRT4 HDAC6 RAB11B FCGRT AGAP6 PILRB
MZF1 DPP7 PIP5K1C PARP3 ZDHHC1 FCHSD1 CPT1B CLCN7 FBXO46 SUPT5H ARID5A ZNF358 AKAP8L HEXD TUBG2 TNS2 FAM156B ABTB1 CIC ZMIZ2 RGL2 STAT5A TP53I13 GGA1 CAPN10
NPIPB5 ENGASE MYO9B FKBP8 AC093838.4 DNM2 STING1 FAM117A TAFAZZIN CBX7 RFNG DTX3 TMEM86B TMEM175 TPCN1 TECPR1 POLRMT NFIC LZTS2 ZNF497 RP11-274B21.3 CROCC SLC25A28 STAB1 ZNF692
MAP2K7 OTUD5 DENND4B TMEM8B PIDD1 HSF4 LIMS2 FLYWCH1 GIGYF1 MAP1LC3A ZNF775 LMF2 EZH1 CHKB-CPT1B SCAMP4 TBKBP1 ABHD17A FLOT1 BTN2A1 RHOT2 SLC39A13 MAU2 PNPLA7 PLCB2 GHDC
HDAC10 LTBP4 NPIPA1 MICAL1 POFUT2 NOXA1 ZNF865 TMEM198B AMPD2 ANKRD13D AP000347.4 ACBD4 AC138969.4 INTS11 TRMT2A NAGLU SCRN2 AGAP9 CRACR2B EML3 SIGIRR MED25 PNKP PLEKHH3 APOL3
KMT2B POLM TAF1C PTPN23 ADCY4 CSAD SKIC2 ARHGAP33 TLE2 SLC22A17 PLA2G6 VAMP2 INPP5E JMJD7-PLA2G4B MBD6 RFX1 CRIPAK ZFYVE28 RASAL3 MXRA8 PKD1P6 AMY2B IL3RA FASTK ARHGEF25
WASH6P PIGQ DCHS1 ACADVL RASSF1 PKN1 RP11-34P13.15 PLEKHG2 MAP1S ATG2A TLE5 ATN1 MGRN1 PKD1 CENPT CD74 ARAP1 ABCA7 CCDC88B SBNO2 C1orf159 FAAP100 ARFGAP1 CPLX1 RP11-231C14.4
NLRP1 RERE TNFRSF25 PARP10 STK36 PLEKHO2 FAM229A SH2D3C EHMT2 SIRT3 LMF1 WBP1 DCAF15 MAP3K6 NPIPB3 CLK2 BTBD2 NCKAP5L PPARD ENKD1 SF3A2 IKBKB FES CIMAP1B HDAC5
VASH1 ATP13A1 CUL9 PRR12 DNHD1 SCNN1D ARHGAP4 ATF6B FZR1 RBM6 AGAP3 FBXW4 SLC49A3 ZNF446 MLLT6 WDR13 SLC12A7 PCIF1 RP11-514P8.6 AHSA2P NECAB3 GOLGA8B INAFM1 PRKD2 ENG
